microRNA set: CTB-92J24.2
Species: Homo sapiens
Database: miEAA, NPInter precursor

microRNAs (1):
- hsa-mir-196a-2
